GO term: phospholipid catabolic process
Species: Xenopus laevis
Database: Gene Ontology annotations
Description: The chemical reactions and pathways resulting in the breakdown of phospholipids, any lipid containing phosphoric acid as a mono- or diester.
Identifier: GO:0009395
Synonyms: phospholipid breakdown; phospholipid catabolism; phospholipid degradation
Parent terms: is a phospholipid metabolic process; is a lipid catabolic process; is a organophosphate catabolic process
Child terms with annotated genes: sphingomyelin catabolic process (3); glycerophospholipid catabolic process (2)
Aspect: biological process
Evidence codes: IEA electronic annotation

Genes annotated directly: acts upstream of or within, IEA (5):
pla2g4a.L, pla2g4f.L, plcg1.L, plcg1.S, plcg2.L

Further genes annotated to more specific terms (5):
- enpp2.L (ectonucleotide pyrophosphatase/phosphodiesterase 2 L homeolog)
- enpp2.S (ectonucleotide pyrophosphatase/phosphodiesterase 2 S homeolog)
- smpd1.L (sphingomyelin phosphodiesterase 1 L homeolog)
- smpd4.L (sphingomyelin phosphodiesterase 4 L homeolog)
- smpdl3a.L (sphingomyelin phosphodiesterase acid-like 3A L homeolog)
